lipid digestion
Gallus gallus, Gene Ontology annotations

The whole of the physical, chemical, and biochemical processes carried out by living organisms to break down ingested lipids into components that may be easily absorbed and directed into metabolism.

Identifier: GO:0044241
Parent terms: is a digestion
Child terms with annotated genes: intestinal cholesterol absorption (8)
Aspect: biological process
Evidence codes: IEA electronic annotation

Genes annotated directly (1):
- ENPP7 (ectonucleotide pyrophosphatase/phosphodiesterase 7): involved in, IEA

Further genes annotated to more specific terms (8):
- A0A8V0ZRJ7
- A0A8V1A3Y0
- CD36 (CD36 molecule)
- CEL (carboxyl ester lipase)
- LIMA1 (LIM domain and actin binding 1)
- NPC1 (NPC intracellular cholesterol transporter 1)
- OVOA (ovomucin subunit alpha)
- OVOB (ovomucin subunit beta)
